# airway

Organism: Homo sapiens
Source: Harmonizome dataset GeneRIF Biological Term Annotations
Set type: biological term
Association: gene-biological term associations from literature-supported statements describing functions of genes
Measurement: association by literature curation

Genes (576):
A2M, ABCA1, ABL1, ACE2, ACKR1, ADA, ADAM12, ADAM17, ADAM33, ADAM8, ADCY1, ADCY10, ADCY3, ADCY6, ADCY8, ADK, ADRB2, AGER, AGFG1, AKR1B10, AKT1, ALOX15, ANGPT1, ANGPT2, ANK3,
ANKRD1, ANO1, ANXA2, APC, APCS, APOA1, APOE, APOL2, AQP1, AQP3, AQP4, AQP5, AREG, ARG1, ARG2, ARPC2, ARPC3, ATF4, ATP2A2, AZGP1, B3GAT1, BAX, BCL2, BDKRB1, BDKRB2,
BDNF, BEST1, BMP4, BMP7, BPIFA1, CADM1, CALCA, CAMP, CARD11, CASP1, CASP10, CAT, CAV1, CAV2, CCL11, CCL17, CCL18, CCL2, CCL20, CCL26, CCL3, CCL5, CCL8, CCN2, CCND1,
CCR1, CCR2, CCR3, CCR4, CCR6, CD14, CD38, CD4, CD40, CD47, CDC42, CDH1, CDKN1A, CEACAM6, CEBPB, CFH, CFTR, CHAT, CHI3L1, CHIT1, CHRM2, CHRM3, CHRNA7, CKAP4, CLC,
CLCA1, CLDN1, CLDN3, CLDN4, CLDN5, CLEC6A, CLEC7A, CLIC4, CLU, CMA1, CMKLR1, COL18A1, COL1A1, COL1A2, CP, CREB1, CREBBP, CRLF2, CRP, CSF2, CSF3, CTNNA1, CTNNAL1, CTNNB1, CTNNBIP1,
CTNND1, CTTN, CX3CR1, CXCL1, CXCL10, CXCL14, CXCL2, CXCL3, CXCL5, CXCL8, CXCR1, CXCR2, CXCR3, CXCR4, CYBA, CYBB, CYP3A5, CYSLTR1, DAB2, DAP3, DCTN4, DEFB1, DEFB103B, DEFB4A, DES,
DHX29, DMD, DNAJC5, DRD1, DRD2, DUOX1, DUOX2, DUOXA1, DUOXA2, DUSP1, EDN1, EDNRB, EGF, EGFR, EGR1, EHF, EIF2AK2, ELANE, ELAVL1, ELF3, ELN, EML4, EMP1, ENTPD1, EPCAM,
EPHX1, EPX, ERBB2, ETS1, F2R, F2RL1, FABP4, FAS, FASLG, FBLN1, FBN1, FCER1A, FCER2, FCGR2B, FGF10, FLG, FN1, FNTA, FOXA1, FOXA2, FOXP3, FPR2, GAB2, GABBR1, GABBR2,
GAD1, GATA1, GATA6, GCNT1, GDF15, GMFG, GNA11, GPR32, GPR68, GRHL2, GRN, GSK3B, GSTM1, GSTO1, GSTP1, GSTT1, HAMP, HBEGF, HDAC1, HDAC2, HEXB, HIF1A, HLA-A, HLA-G, HMGB1,
HMOX1, HNRNPA2B1, HOPX, HRH1, HSD11B1, HSPA1A, HSPA4, HSPD1, HSPG2, HVCN1, HYAL2, ICAM1, ICOSLG, IDO1, IFIH1, IFNG, IFNL1, IFRD1, IGF1, IKBKB, IL10, IL11, IL13, IL13RA2, IL17A,
IL17F, IL18, IL1B, IL1RN, IL22, IL23A, IL25, IL27, IL2RA, IL31, IL31RA, IL33, IL33R, IL36G, IL4, IL4R, IL5, IL5RA, IL6, IL6R, IL7, IL9, INHA, IRF1, IRS1,
IRS2, ITGA2, ITGA5, ITGA7, ITGAM, ITGAV, ITGB1, ITGB2, ITGB4, ITGB5, ITGB8, ITLN1, JAK1, JUN, KCNK1, KCNK2, KCNK5, KCNK6, KCNMA1, KCNMB1, KCNN4, KCNQ1, KDR, KITLG, KLF15,
KLF2, KLK11, KNG1, KRAS, KRT20, LAYN, LEF1, LEP, LEPR, LGALS3, LGALS9, LIF, LMTK2, LPO, LTB4R, LTB4R2, LTF, LUCAT1, LY96, MAP2K1, MAP3K7, MAP3K8, MAPK1, MAPK13, MAPK14,
MAPK3, MAPK7, MAPK8, MAPK8IP3, MARCKS, MBL2, MCAM, MDK, MIR10A, MIR140, MIR146A, MIR203A, MIR449A, MMP1, MMP12, MMP2, MMP7, MMP9, MPO, MS4A2, MT2A, MUC1, MUC2, MUC4, MUC5AC,
MUC5B, MUC8, MYD88, MYH11, MYL9, MYLK, MYO5A, MYO5B, MYOF, NCF1C, NEDD4L, NEU1, NFE2L2, NFKB1, NFKBIA, NGF, NKRF, NKX2-1, NLRP3, NME1, NME9, NOS1, NOS2, NOS3, NOX1,
NOX4, NPS, NPSR1, NQO1, NR2C2, NR3C1, NRG1, NTF3, NTF4, NTRK1, NTRK3, ORAI1, OSM, OXTR, P2RX7, P2RY11, P2RY2, PANX1, PAPPA, PCDH1, PCSK1, PDCD5, PDE4D, PDGFA, PDGFB,
PGGT1B, PI3, PIGF, PIK3CA, PIK3CG, PKD1, PLA2G10, PLA2G2D, PLA2G4B, PLA2G4C, PLA2G6, PLAU, PLAUR, PLCB3, PLG, PON1, PPARA, PPARG, PPIA, PPP1R14A, PPP5C, PRG2, PRKAA1, PRKAB1, PRKAG1,
PRKCA, PRKCB, PRKCD, PRKCE, PRKD1, PRKD3, PRSS8, PTAFR, PTEN, PTGDR, PTGDR2, PTGER1, PTGER4, PTGS2, PTK2, PTPN11, PTPN6, RAB11A, RAB27A, RAC1, RACK1, RAF1, RB1, RELA, RETNLB,
RGS2, RGS4, RHOA, RIGI, RIPK1, RNASE2, RNASE3, RNF2, ROCK2, RPS6KA1, RPS6KA5, RTN4, RUNX1, S100A12, S100A8, S100A9, SCGB1A1, SCNN1A, SCNN1B, SCNN1G, SDC1, SDC4, SELP, SEMA3E, SEMA7A,
SERPINA1, SERPINB3, SERPINB4, SERPINE1, SFTPD, SGK1, SHH, SIGIRR, SIRPA, SLC11A2, SLC12A1, SLC15A2, SLC26A4, SLC26A9, SLC28A2, SLC28A3, SLC29A1, SLC29A2, SLC2A2, SLC30A4, SLC4A2, SLC8A1, SLC8A2, SLC8A3, SLURP1,
SMAD2, SNTN, SOCS3, SOD1, SOD2, SP1, SPDEF, SPHK1, SPINT1, SPP1, SRC, ST14, STAT1, STAT3, STAT6, STIM1, SYK, TAC1, TAC4, TACR1, TACR2, TACR3, TAF6L, TAGLN, TAS2R1,
TAS2R38, TBX21, TFDP2, TFF3, TGFB1, TGFB2, TGM2, TIAM1, TICAM1, TIMP1, TJP1, TLR2, TLR3, TLR4, TLR5, TLR7, TLR8, TLR9, TMEM26, TMPRSS11B, TMPRSS11D, TMPRSS2, TNF, TNFAIP3, TNFAIP6,
TNFRSF1A, TNFRSF8, TNFSF13B, TP53, TP63, TPH1, TPSAB1, TRAF3IP2, TRAF6, TRPA1, TRPC3, TRPC6, TRPV1, TRPV4, TSC2, TSLP, TXN, TYK2, VAMP8, VCAM1, VEGFA, VLDLR, WNT1, WNT5A, YWHAB,
YY1
